endolysosome
Macaca mulatta, Gene Ontology annotations

An transient hybrid organelle formed by fusion of a late endosome with a lysosome, and in which active degradation takes place.

Identifier: GO:0036019
Parent terms: is a lysosome; is a endosome
Child terms with annotated genes: endolysosome membrane (11); endolysosome lumen (2)
Aspect: cellular component
Evidence codes: IEA electronic annotation

Genes annotated directly: located in, IEA (7):
- TLR9 (toll like receptor 9)
- PRKCD (protein kinase C delta)
- RAP2A (RAP2A, member of RAS oncogene family)
- TPCN1 (two pore segment channel 1)
- RASEF (RAS and EF-hand domain containing)
- RUFY4 (RUN and FYVE domain containing 4)
- SMPD1 (sphingomyelin phosphodiesterase 1)

Further genes annotated to more specific terms (12):
- SLC15A4 (solute carrier family 15 member 4)
- TLR8 (toll like receptor 8)
- ATG16L1 (autophagy related 16 like 1)
- CTSS (cathepsin S)
- AP2A2 (adaptor related protein complex 2 subunit alpha 2)
- TLR7 (toll like receptor 7)
- TASL (TLR adaptor interacting with endolysosomal SLC15A4)
- CTSK (cathepsin K)
- AP2A1 (adaptor related protein complex 2 subunit alpha 1)
- STING1 (stimulator of interferon response cGAMP interactor 1)
- RNF167 (ring finger protein 167)
- TPCN2 (two pore segment channel 2)
